# C2-8

Organism: Homo sapiens
Source: Probes & Drugs

Targets (5):
- ADORA3 (adenosine A3 receptor): biochemical pActivity 5.24
- KMT2A (lysine methyltransferase 2A): biochemical pActivity 5.65
- MEN1 (menin 1): biochemical pActivity 5.65
- RORC (RAR related orphan receptor C): biochemical pActivity 5.07
- SLC6A3 (solute carrier family 6 member 3): biochemical pActivity 5.77
